Organism: Homo sapiens
Source: Rat Genome Database Pathway Ontology annotations
Evidence codes: EXP inferred from experiment

Genes annotated directly: EXP from SMPDB (6):
CYP1A2, CYP2D6, SLC6A2, SLC6A4, CYP2C19, CYP3A4

Pathway: imipramine pharmacokinetics pathway
The pathway of processing - absorption, distribution, metabolism or elimination - of imipramine. Genetic variations can result in changes in the availability of the drug.
Identifier: PW:0001986
Parent terms: is a imipramine drug pathway
